Organism: Drosophila melanogaster
Source: Alliance of Genome Resources disease annotations
Evidence codes: IEA electronic annotation

Associated genes (6):
- List (Lithium-inducible SLC6 transporter): marker via orthology, IEA based on SLC6A6 (Hsa)
- CG8299 (uncharacterized protein): implicated via orthology, IEA based on KLK6 (Hsa)
- CG31954 (uncharacterized protein): implicated via orthology, IEA based on KLK6 (Hsa)
- Coq2 (Coenzyme Q biosynthesis protein 2): implicated via orthology, IEA based on COQ2 (Sce); IEA based on COQ2 (Hsa)
- Try29F (Trypsin 29F): implicated via orthology, IEA based on KLK6 (Hsa)
- Eaat1 (Excitatory amino acid transporter 1): marker via orthology, IEA based on SLC1A1 (Hsa)

Further genes annotated to more specific terms (8):
Aptx, Atx-1, Atx2, Atxn7, CG5608, Nup62, PMCA, Tbp

Disease: multiple system atrophy
A syndrome complex composed of three conditions which represent clinical variants of the same disease process: STRIATONIGRAL DEGENERATION; SHY-DRAGER SYNDROME; and the sporadic form of OLIVOPONTOCEREBELLAR ATROPHIES. Clinical features include autonomic, cerebellar, and basal ganglia dysfunction. Pathologic examination reveals atrophy of the basal ganglia, cerebellum, pons, and medulla, with prominent loss of autonomic neurons in the brain stem and spinal cord. (From Adams et al., Principles of Neurology, 6th ed, p1076; Baillieres Clin Neurol 1997 Apr;6(1):187-204; Med Clin North Am 1999 Mar;83(2):381-92)
Identifier: DOID:4752
Synonyms: multiple system atrophies; multiple system atrophy syndrome; multisystem atrophies; multisystem atrophy; multisystemic atrophy
Parent terms: is a synucleinopathy; is a neurodegenerative disease; is a syndrome; is a movement disease; is a basal ganglia disease; is a Primary Dysautonomias
Child terms with annotated genes: olivopontocerebellar atrophy (6); striatonigral degeneration (2)
